abnormal endochondral bone ossification
Mus musculus (genes given as human orthologs), Harmonizome dataset MPO Gene-Phenotype Associations

anomaly in the process of the formation of bone by the replacement of cartilage tissue with mineralized bone (Mammalian Phenotype Ontology, MP_0008272)

Link: http://www.informatics.jax.org/searches/Phat.cgi?id=MP:0008272
Set type: phenotype
Association: gene-phenotype associations from phenotyping studies of knockout mice
Measurement: association by various assays depending on phenotype

Genes (83):
ACP5 ALKBH1 AMER1 BMP6 CCN2 CCN3 CDKN1C CHUK COL11A1 COL2A1 CSF1R DCHS1 DPPA4 EN1 FAT4 FGF18 FGFR2 FGFR3 FGFRL1 FH FOXC1 GDF5 GHR GJA1 GLI3
GPC3 GSK3B HDAC4 HELLS HOXA4 HOXD13 HS2ST1 IGF1 IHH INPP5E LASP1 MEF2C MKS1 MLLT3 MMP14 MYF5 MYF6 MYOG NFIX NIPBL NPR2 NPR3 NSD2 NSDHL PAPSS2
PCGF2 PDS5A PDS5B PHF14 PKD1 PKDCC PTGS2 PTHLH RNF2 ROR2 RUNX2 SFRP2 SIX1 SLC26A2 SMPD3 SOX11 SOX5 SP3 SP7 SRC SUCO TBX15 TCF15 THRA THRB
TMEM119 TRPS1 TWIST1 TWSG1 VANGL2 WDR19 XYLT1 ZEB1
